microRNA set: positive regulation of autophagy in response to ER overload (GO:0034263)
Species: Rattus norvegicus
Database: miEAA, GO Annotations indirect mature

microRNAs (3):
rno-miR-221-3p, rno-miR-222-3p, rno-miR-24-3p
